Organism: Homo sapiens
Source: Harmonizome dataset DrugBank Drug Targets
Set type: drug
Association: protein-drug associations by manual literature curation
Measurement: association by literature curation

Genes (8):
- ALB (albumin)
- HTR2A (5-hydroxytryptamine receptor 2A)
- DRD1 (dopamine receptor D1)
- SLC22A1 (solute carrier family 22 member 1)
- DRD2 (dopamine receptor D2)
- HTR1A (5-hydroxytryptamine receptor 1A)
- ADRA1A (adrenoceptor alpha 1A)
- ADRA1B (adrenoceptor alpha 1B)

Set: Thioproperazine
Link: http://www.drugbank.ca/drugs/DB01622
